Organism: Mus musculus
Source: Gene Ontology annotations
Aspect: molecular function
Evidence codes: IBA biological aspect of ancestor; IEA electronic annotation; IMP mutant phenotype; ISO sequence orthology

Genes annotated directly (3):
- Ugt8a (UDP galactosyltransferase 8A): enables, ISO; IEA
- B4galt6 (UDP-Gal:betaGlcNAc beta 1,4-galactosyltransferase, polypeptide 6): enables, IMP PMID:23882130; IMP PMID:30114188; IEA; IBA; 1 more
- B4galt5 (UDP-Gal:betaGlcNAc beta 1,4-galactosyltransferase, polypeptide 5): enables, IMP PMID:20574042; IMP PMID:21057870; IMP PMID:23882130; IMP PMID:29546034; 4 more

GO term: UDP-galactose:glucosylceramide beta-1,4-galactosyltransferase activity
Catalysis of the reaction: a beta-D-glucosyl-(1<->1')-N-acylsphing-4-enine + UDP-alpha-D-galactose = a beta-D-Gal-(1->4)-beta-D-Glc-(1<->1)-Cer(d18:1(4E)) + H+ + UDP.
Identifier: GO:0008489
Synonyms: LacCer synthase activity; lactosylceramide synthase activity; UDP-galactose glucosylceramide beta-1,4-galactosyltransferase activity
Parent terms: is a UDP-galactosyltransferase activity
